Gene list: Mental retardation short stature hypertelorism
Species: Homo sapiens
Database: Enrichr library Rare Diseases GeneRIF ARCHS4 Predictions
Set type: genes associated with a disease
Resource: https://www.ncbi.nlm.nih.gov/gene/about-generif

Genes (200):
YKT6 INCENP MAP4 UBQLN1 RP11-343C2.11 GTF2I WDR82 HNRNPM TRPC4AP PTPA PTBP1 SCRN1 RBM12 SRSF1 CANX SENP3 CEP55 ICMT KIFC1 FADS2 CTNNB1 RANGAP1 EXOC7 HNRNPUL1 NACC1
TUBA1B XRCC6 PTPRS GAPDH NOP9 DHX9 DDB1 LMNB1 TPM4 PES1 PUF60 EIF3C SMG5 RAVER1 SH3BP4 USP22 ACTR2 PIP5K1A NSD2 ACTN1 CCAR2 SNRNP200 AP2M1 ABL1 KHSRP
NUP205 HNRNPA1 PPP2R1A LMNB2 FLII DAG1 DYNC1H1 MYH9 ACTR1A G3BP2 PRMT1 HNRNPL LASP1 NDST1 ARCN1 RAD23B PFKP ATXN7L3 IPO5 SF3B3 PSMD3 SMARCB1 AZIN1 CDC42BPB RP11-73M18.2
CLIC4 HDLBP SEPTIN2 ETF1 CARM1 MTCH1 CORO1C EIF4G2 APP KPNB1 DAPK3 ARF1 DBN1 VARS1 CKAP5 CHTF8 ACTN4 RCC2 SSRP1 KIF5B HMGA1 VCP SZRD1 MCM2 WDR5
UPF1 YWHAQ FOXM1 U2AF2 GATAD2A CNN2 HNRNPC HNRNPU DHX37 SERBP1 HNRNPK HSPA8 ZDHHC5 PRKDC SEC61A1 PGAM1 VCL MCM4 UBTF CHERP EEF2 STIP1 ANKRD52 FBXL19 COPG1
FUBP3 WDR45B PPP2R5D ARHGAP35 HUWE1 CFL1 USP5 LRRC59 SREBF2 CLTC ANLN PRPF8 GANAB NUP188 SGTA SPTAN1 HK1 PSMD2 WDR1 PPP5C EIF4G1 USP19 GCN1 FAM168B TKT
MPRIP EEF1A1 NCAPD2 HDGF FBXW11 PPM1G PKM BLTP2 STRN4 NONO ACLY EIF5A EIF3B MLEC PRPF19 SMARCD1 YBX1 KDM5C FLNA ILF3 CTNNA1 CCT7 MLF2 ACTG1 PRRC2B
DGCR2 IPO7 AP2B1 ATP5F1B FSCN1 TRAF7 ENO1 LLGL1 TPD52L2 EIF4H CDK16 TUBB GTF3C1 GNB1 SMPD4 AKT1 RAB35 SAFB TRIM28 CHD4 DCTN1 CAPRIN1 PRRC2A UBA1 TCF3
